Organism: Mus musculus
Source: miEAA, miRTarBase mature

microRNAs (1):
mmu-miR-17-5p

microRNA set: Fchsd2
